# familial hyperaldosteronism II

Organism: Homo sapiens
Source: Alliance of Genome Resources disease annotations
Evidence codes: IAGP association of genotype and phenotype; IEA electronic annotation

A familial hyperaldosteronism characterized by hypertension due to increased aldosterone, often with hypokalemia that has material basis in heterozygous mutation in the CLCN2 gene on chromosome 3q27.

Associated genes (1):
- CLCN2 (chloride voltage-gated channel 2): implicated, IAGP | implicated via orthology, IEA based on Clcn2 (Mmu)

Identifier: DOID:0061249
Synonyms: Familial Hyperaldosteronism, Type II; FH II; HALD2
Parent terms: is a autosomal dominant disease; is a familial hyperaldosteronism
